PMC10134333-CAM4-12-8445-s001.docx-0-ABL1 ABL1
Homo sapiens, Enrichr library Rummagene kinases

Study: PMC10134333
Set type: gene sets mined from supplementary tables of open-access papers
Resource: https://rummagene.com/

Genes (38):
- MAP2K1 (mitogen-activated protein kinase kinase 1)
- CTNNA1 (catenin alpha 1)
- TBX3 (T-box transcription factor 3)
- CASP8 (caspase 8)
- KIT (KIT proto-oncogene, receptor tyrosine kinase)
- GNA11 (G protein subunit alpha 11)
- APC (APC regulator of Wnt signaling pathway)
- MDM4 (MDM4 regulator of p53)
- WT1 (WT1 transcription factor)
- FBXW7 (F-box and WD repeat domain containing 7)
- MTOR (mechanistic target of rapamycin kinase)
- PARP1 (poly(ADP-ribose) polymerase 1)
- HGF (hepatocyte growth factor)
- DDR2 (discoidin domain receptor tyrosine kinase 2)
- RB1 (RB transcriptional corepressor 1)
- ATRX (ATRX chromatin remodeler)
- SDHA (succinate dehydrogenase complex flavoprotein subunit A)
- PRKCI (protein kinase C iota)
- RAD51 (RAD51 recombinase)
- IKBKE (inhibitor of nuclear factor kappa B kinase subunit epsilon)
- NF2 (NF2, moesin-ezrin-radixin like (MERLIN) tumor suppressor)
- CHEK1 (checkpoint kinase 1)
- SPEN (spen family transcriptional repressor)
- PDGFRB (platelet derived growth factor receptor beta)
- JAK3 (Janus kinase 3)
- FGF6 (fibroblast growth factor 6)
- MLH1 (mutL homolog 1)
- EPHB1 (EPH receptor B1)
- CD274 (CD274 molecule)
- TSC1 (TSC complex subunit 1)
- CDK6 (cyclin dependent kinase 6)
- BCL2L1 (BCL2 like 1)
- ESR1 (estrogen receptor 1)
- BRD4 (bromodomain containing 4)
- SMAD4 (SMAD family member 4)
- NRAS (NRAS proto-oncogene, GTPase)
- FLT3 (fms related receptor tyrosine kinase 3)
- PMS2 (PMS1 homolog 2, mismatch repair system component)
